stim2
Homo sapiens, Harmonizome dataset GeneRIF Biological Term Annotations

Set type: biological term
Association: gene-biological term associations from literature-supported statements describing functions of genes
Measurement: association by literature curation

Genes (9):
CALM1, ORAI1, ORAI2, ORAI3, PSEN1, STIM1, STIM2, TRPC1, TRPC4
